response to bacterium
Rattus norvegicus, Gene Ontology annotations

Any process that results in a change in state or activity of a cell or an organism (in terms of movement, secretion, enzyme production, gene expression, etc.) as a result of a stimulus from a bacterium.

Identifier: GO:0009617
Synonyms: response to bacteria
Parent terms: is a response to other organism
Child terms with annotated genes: response to molecule of bacterial origin (576); response to symbiotic bacterium (6); detection of bacterium (16); defense response to bacterium (311); response to Gram-positive bacterium (13); response to Gram-negative bacterium (2)
Aspect: biological process
Further genes annotated only to more specific terms: 747
Evidence codes: IEA electronic annotation; IEP expression pattern; ISO sequence orthology; ISS sequence or structural similarity

Genes annotated directly (16):
- Adipor2 (adiponectin receptor 2): involved in, IEP PMID:23797890
- Ccl5 (C-C motif chemokine ligand 5): involved in, IEP PMID:18390738
- Ccr4 (C-C motif chemokine receptor 4): involved in, IEP PMID:14727120
- Cd14 (CD14 molecule): acts upstream of or within, ISO | involved in, ISS; IEA; ISO
- Cd40 (CD40 molecule): involved in, IEP PMID:22355605
- Ceacam20 (CEA cell adhesion molecule 20): involved in, IEA; ISO
- Defb1 (defensin beta 1): involved in, IEA; ISO
- Hmgcs2 (3-hydroxy-3-methylglutaryl-CoA synthase 2): involved in, IEP PMID:14686922
- Hp (haptoglobin): acts upstream of or within, ISO | involved in, IEA
- Il27 (interleukin 27): involved in, IEP PMID:16288719
- Il6 (interleukin 6): involved in, IEP PMID:19374258
- Lcn2 (lipocalin 2): acts upstream of or within, ISO | involved in, IEP PMID:19303090
- Nfkb1 (nuclear factor kappa B subunit 1): involved in, IEP PMID:15777838
- Slc11a1 (solute carrier family 11 member 1): acts upstream of or within, ISO | involved in, ISO
- Socs3 (suppressor of cytokine signaling 3): involved in, IEP PMID:17405912
- Tnf (tumor necrosis factor): involved in, IEP PMID:8769813

Genes annotated directly: acts upstream of or within, ISO (188):
Abcd2, Acod1, Adamts9, Adgrl2, Adipoq, Alpk1, Amy1, B3galt5, Bank1, Bmp2, Bnip3, C3, Ca3, Ca5b, Casp1, Ccdc186, Ccdc80, Ccl2, Cd36, Cd36l1, Cd47, Cd52, Cd79b, Cep192, Cfd,
Cflar, Chd7, Clps, Cubn, Cxcl10, Cxcl9, Cyp2b3, Cyp2e1, Dgkb, Dhx58, Dmbt1, Fabp4, Fam20a, Fcgr1a, Fcgr2b, Fer1l6, Fgf19, Fkbp5, Gas2l3, Gbp2, Gbp5, Gkn2, Gpc3, Gpm6a, Gsta2,
Gsta5, Gstm3, Gzma, Hba-a1, Hba-a2, Herc6, Hmcn1, Ifi44, Ifit1, Ifit3, Ikzf3, Irf3, Irf8, Irgm, Isg15, Klhl6, Kyat1, LOC134486712, Lpl, Lrat, Lsm5, Ly6g6c, Macrod2, Mecom, Mir103a1,
Mir103a2, Mir106a, Mir106b, Mir107, Mir10a, Mir122, Mir126a, Mir133a1, Mir133b, Mir140, Mir144, Mir148a, Mir15b, Mir16-2, Mir17, Mir18a, Mir192, Mir194-1, Mir194-2, Mir19b1, Mir19b2, Mir200b, Mir200c, Mir205, Mir20a,
Mir21, Mir223, Mir26a1, Mir26b, Mir27b, Mir295-1, Mir295-2, Mir301a, Mir30a, Mir30b, Mir30c1, Mir30c2, Mir30d, Mir30e, Mir331, Mir345, Mir3582, Mir451a, Mir497, Mir7-1, Mir7-2, Mirlet7a-2, Mirlet7a1, Mirlet7b, Mirlet7c-2,
Mirlet7d, Mirlet7i, Mlh1, Mnda, Ms4a1, Mt2, Myo1f, Naaladl2, Ncf1, Nexn, Nfib, Nlrc5, Nlrp6, Nos2, Oas2, Ociad2, P2rx7, Pck1, Penk, Pglyrp1, Plaat3, Pmp22, Pnliprp2, Ppm1d, Prlr,
Psmb9, Pycard, Pygl, Reg3b, Reg3g, Reg4, Rela, Resf1, Retnlb, Rgs1, Rnase1, Rnf5, Scd, Scn7a, Serpina3n, Slc10a2, Slc17a5, Slfn2, Sp110, St13, Stap1, Stat1, Stat4, Stox2, Tent5a,
Tf, Thrsp, Tlr11, Tlr2, Tlr4, Tmem229b, Tmem255a, Tnnt2, Trdn, Upk1b, Usp18, Vegfd, Wasl

Genes annotated directly: involved in, IEA (8):
Casp7, Cyp17a1, Cyp1a1, Cyp1a2, ENSRNOG00000067105, Fuca2, Mir421, Rab29

Genes annotated directly: involved in, ISO (5):
Adh7, Cav1, Rab7a, Snx3, Vil1
